# POU3F2 (POU class 3 homeobox 2)

Organism: Homo sapiens
Source: ChEA3 tissue library, retina
Content: genes co-expressed with the factor in samples of this tissue

Co-expressed genes (300):
ARHGEF26, CCDC14, TTC14, NWD2, PAX6, TMTC2, HECTD2, BEND7, ARHGAP21, CELF2, EPHA5, ZNF117, MAP3K7, ZNF84, ZNF300, MYB, TFDP2, TIA1, VASH2, CREBZF, LGR4, SORCS1, NKTR, SOX2, ZFP62,
PTPRD, ADGRL2, DMTF1, MAGI1, PCGF3, SCN3A, PNISR, TNKS, SENP7, NEUROG2, LRRN3, TRIM71, NSD3, CREB1, SOX4, ZNF662, MED23, TOX, DPY19L2, MAPK8, C2CD5, ERV3-1, SF3B1, PURG, TRIM24,
HNRNPH1, FNBP1L, SFPQ, MARCKS, CUX2, GRIP1, CNR1, HNRNPDL, PRDM10, SREK1, GTF2IP1, CCDC39, PTPRO, C2orf68, ZNF248, NAA16, ZNF704, CLK1, MOB3B, PPIEL, PLXNC1, NHLRC3, ASCL1, SNRPGP10, ZC2HC1A,
KLF12, RP11-248C1.3, BACH2, SMARCAD1, DENND11, PLPPR1, SESTD1, PTF1A, STOX2, PTMA, UBR5, KIDINS220, NCAM1, ARGLU1, RNPC3, HP1BP3, CCDC88A, AIF1L, FAM76B, GFRA1, EPC2, BHLHE22, UHRF2, ZBTB10, RBM5,
MAB21L1, C8orf44, MTERF2, WDR48, FUT9, CPSF6, RP11-488L18.6, DTX4, KALRN, THSD7A, PHF20L1, FAM13B, SUPT20H, SH3YL1, PDE7A, CEP170, TMTC4, PHIP, PAN3, TRIM45, ZFC3H1, RIMS3, GLI3, P2RY12, CHD4,
ANAPC4, TMEM218, PPWD1, TSC1, KIAA0408, EPHB2, DCAF16, SLC25A36, CCNT2, TRMT13, UBXN2B, PTPRZ1, LRRTM2, ANKRD10, U2SURP, RIMKLB, GRIA2, PGAP1, RGS17, MSL2, MEX3A, PRDM13, KMT5B, CNOT6, ZC3H12C,
DAPK1, C9orf72, JAKMIP2, WDR19, ILDR2, ANKRD50, CXXC4, XPR1, TENM4, UBXN7, RNF144A, PHTF1, STAG3, NSD1, SRSF11, MEIS1, TSTD2, FBXW7, CGGBP1, PCDHB15, AFDN, MIR1915HG, TRDMT1, CYP2R1, ZEB2,
PBRM1, ZC3H11A, RBPJ, LHX9, CSRNP3, SEMA6A, RP11-213G2.5, FUBP1, ZKSCAN1, NRARP, FAM184B, CRACD, LRP6, FZD5, NR2E1, RP11-524C21.1, RFX3, TRIM13, CCDC34, WDR27, STON1, ZNF311, NES, CBLB, WASF1,
MMP16, GSK3B, PANK3, NBPF12, RORB, SNAPC3, OGA, ZNF22, MAML1, RIPOR2, PGM2L1, GPM6A, NSUN6, MASP2, TTC21B, MARCHF6, CTC-493P15.2, KIF5C, NAALAD2, SLC4A8, MED28, ZSCAN9, ZNF608, CDH12P2, GLYATL1P2,
TRIM33, ADGRA3, MTF2, STX7, RP11-295P9.13, BCHE, LRRTM3, RBM12B, STMN1, RP11-480N24.4, PROKR1, RP11-488L18.4, ZKSCAN7, ZBTB39, RP3-403A15.5, SRGAP3, RBM17, GTF2IP4, CEP41, CAMK4, C14orf39, KCNMB4, NR2C2, SLCO5A1, ZC3H13,
NREP, APAF1, AGAP4, GTF2I, NR2C1, ADGRB3, E2F5, ANKRD20A2P, KCTD16, RBM48, GTF2IRD2B, DPY19L2P1, MAP4K4, POGZ, AP002530.2, MSANTD2, TOP2B, ST6GAL2, SLC25A27, KLRA1P, FGFBP3, CLVS1, HMGB1, SPAST, CYP4F25P,
RP4-777O23.3, SULT1C4, ZNF454, CTD-2195M15.1, MRPL9P1, PLEKHA1, SPIN1, LSM11, MTERF4, SCN2A, EIF4G2, ZNF596, HNRNPU, MED13L, CTD-2517O10.5, CPAP, FAM117B, FYN, DLL1, ZHX2, ZFTA, AGPAT4, RP4-635E18.9, RC3H2, EMSY
